COX19
Homo sapiens, miEAA, miRTarBase mature

microRNAs (75):
- hsa-miR-6849-3p
- hsa-miR-4425
- hsa-miR-6501-5p
- hsa-miR-3609
- hsa-miR-186-3p
- hsa-miR-4710
- hsa-miR-1295b-3p
- hsa-miR-20b-5p
- hsa-miR-335-3p
- hsa-miR-93-5p
- hsa-miR-769-3p
- hsa-miR-651-3p
- hsa-miR-6728-5p
- hsa-miR-4763-5p
- hsa-miR-6778-3p
- hsa-miR-450b-3p
- hsa-miR-150-5p
- hsa-miR-519d-3p
- hsa-miR-6506-5p
- hsa-miR-512-3p
- hsa-miR-500b-3p
- hsa-miR-1234-3p
- hsa-miR-520d-3p
- hsa-miR-3121-5p
- hsa-miR-6823-5p
- hsa-miR-4436b-5p
- hsa-miR-6802-3p
- hsa-miR-5589-5p
- hsa-miR-4537
- hsa-miR-520c-3p
- hsa-miR-520e-3p
- hsa-miR-3186-5p
- hsa-miR-4731-5p
- hsa-miR-302e
- hsa-miR-520a-3p
- hsa-miR-106b-5p
- hsa-miR-607
- hsa-miR-6747-3p
- hsa-miR-106a-5p
- hsa-miR-302b-3p
- hsa-miR-744-3p
- hsa-miR-548ah-5p
- hsa-miR-520g-3p
- hsa-miR-3147
- hsa-miR-1305
- hsa-miR-4524b-3p
- hsa-miR-6832-5p
- hsa-miR-4524a-3p
- hsa-miR-619-5p
- hsa-miR-373-3p
- hsa-miR-3674
- hsa-miR-4732-5p
- hsa-miR-20a-5p
- hsa-miR-7855-5p
- hsa-miR-372-3p
- hsa-miR-6894-3p
- hsa-miR-302c-3p
- hsa-miR-17-5p
- hsa-miR-6511b-5p
- hsa-miR-6509-3p
- hsa-miR-520b-3p
- hsa-miR-520h
- hsa-miR-302a-3p
- hsa-miR-6811-5p
- hsa-miR-5093
- hsa-miR-6513-5p
- hsa-miR-5089-5p
- hsa-miR-4716-5p
- hsa-miR-4423-5p
- hsa-miR-6807-5p
- hsa-miR-4796-3p
- hsa-miR-302d-3p
- hsa-miR-9-5p
- hsa-miR-7107-5p
- hsa-miR-526b-3p
